Organism: Homo sapiens
Source: Enrichr library Orphanet Augmented 2021
Set type: genes associated with a disease
Resource: http://www.orphadata.org/

Genes (103):
ABL2, AFF4, AKAP11, ALMS1, ANKIB1, ANKRD17, ARFGEF2, ARHGAP12, ARHGAP5, ARHGEF12, ASCC3, ASH1L, ATM, ATR, ATRX, BBX, BDP1, BIRC6, BLTP1, BMPR2, CAMSAP2, CCND1, CEP290, CHD6, CHD9,
CLOCK, CPLANE1, CRYBG3, DLG1, DNAJC10, DNAJC13, DOCK7, DPY19L4, DST, DYNC1H1, DYNC2H1, EEA1, FAT4, FER, FNDC3A, GOLGA4, GOLGB1, HECTD1, HERC4, IGH, IL6ST, ITGAV, LPP, MACF1, MAP4K3,
MGA, MIB1, MON2, MTR, MTX3, MYO9A, NF1, NFAT5, NHLRC2, NPHP3, PCNX4, PIK3C2A, PPFIBP1, PTAR1, QSER1, RALGAPB, RANBP2, RASA1, RASSF8, RC3H2, RIF1, ROCK2, SBF2, SKIC3, SLC4A7,
SMAD5, SMG1, SMURF2, SNTB2, SPRED1, TAOK1, TASOR2, TMEM181, TMTC3, TNPO1, TNRC6A, TRIO, TRIP11, TRIP12, UBR1, UBR5, UGGT1, UGGT2, USP34, USP53, UTRN, VPS13A, ZBED6, ZBTB41, ZFYVE16,
ZNF621, ZNF638, ZZZ3

Gene list: Mantle cell lymphoma ORPHA:52416
